# diadenosine tetraphosphate biosynthetic process

Organism: Xenopus tropicalis
Source: Gene Ontology annotations
Aspect: biological process
Evidence codes: IBA biological aspect of ancestor

The chemical reactions and pathways resulting in the formation of diadenosine tetraphosphate, a derivative of the nucleoside adenosine with four phosphate groups attached.

Genes annotated directly (1):
- kars1 (lysyl-tRNA synthetase 1): involved in, IBA

Identifier: GO:0015966
Synonyms: diadenosine tetraphosphate anabolism; diadenosine tetraphosphate biosynthesis; diadenosine tetraphosphate formation; diadenosine tetraphosphate synthesis
Parent terms: is a diadenosine polyphosphate biosynthetic process
